microRNA set: neuroepithelial cell differentiation (GO:0060563)
Species: Mus musculus
Database: miEAA, GO Annotations indirect mature

microRNAs (60):
mmu-miR-122-5p, mmu-miR-294-3p, mmu-miR-425-5p, mmu-miR-93-5p, mmu-miR-27b-3p, mmu-miR-106a-5p, mmu-miR-30e-5p, mmu-miR-3110-5p, mmu-miR-34a-5p, mmu-miR-106b-5p, mmu-miR-204-5p, mmu-miR-291b-3p, mmu-miR-130b-3p, mmu-miR-302b-3p, mmu-miR-302d-3p, mmu-miR-669b-5p, mmu-miR-20b-5p, mmu-miR-19b-3p, mmu-miR-362-5p, mmu-miR-344e-3p, mmu-miR-29b-1-5p, mmu-miR-5125, mmu-miR-301b-3p, mmu-miR-26a-5p, mmu-miR-129-1-3p,
mmu-miR-324-3p, mmu-miR-132-3p, mmu-miR-1929-5p, mmu-miR-16-5p, mmu-miR-3572-3p, mmu-miR-5127, mmu-miR-301a-3p, mmu-miR-295-3p, mmu-miR-24-3p, mmu-miR-340-5p, mmu-miR-541-5p, mmu-miR-3085-3p, mmu-miR-34a-3p, mmu-miR-150-5p, mmu-miR-129-2-3p, mmu-miR-130a-3p, mmu-miR-673-5p, mmu-miR-17-5p, mmu-miR-344d-3p, mmu-miR-291a-3p, mmu-miR-124-5p, mmu-miR-721, mmu-miR-410-3p, mmu-miR-15a-5p, mmu-miR-105,
mmu-miR-302a-3p, mmu-miR-20a-5p, mmu-miR-27a-3p, mmu-miR-653-5p, mmu-miR-335-3p, mmu-miR-3064-5p, mmu-miR-19a-3p, mmu-miR-7b-5p, mmu-miR-1958, mmu-miR-34b-5p
